Relations of Homo sapiens FAM20C in MSigDB transcription factor motif sets, through Pathway Commons

FAM20C has its expression controlled by ESR1; HNF1A; HNF4A; LEF1; NR2F2.